Organism: Homo sapiens
Source: Harmonizome dataset Pathway Commons Protein-Protein Interactions
Set type: interacting protein
Association: protein-protein associations from low-throughput or high-throughput protein-protein interaction data
Measurement: association by data aggregation

Genes (3):
BMPR2, CREB3, GUSB

Gene list: CES1
carboxylesterase 1. This gene encodes a member of the carboxylesterase large family. The family members are responsible for the hydrolysis or transesterification of various xenobiotics, such as cocaine and heroin, and endogenous substrates with ester, thioester, or amide bonds. They may participate in fatty acyl and cholesterol ester metabolism, and may play a role in the blood-brain barrier system. This enzyme is the major liver enzyme and functions in liver drug clearance. Mutations of this gene cause carboxylesterase 1 deficiency. Three transcript variants encoding three different isoforms have been found for this gene. [provided by RefSeq, Jun 2010] (NCBI Entrez Gene Database, 1066)
Link: http://www.ncbi.nlm.nih.gov/gene/1066
